# termination of RNA polymerase II transcription

Organism: Arabidopsis thaliana
Source: Gene Ontology annotations
Aspect: biological process
Evidence codes: IBA biological aspect of ancestor; IEA electronic annotation

A transcription termination process that completes the production of a primary RNA polymerase II transcript.

Genes annotated directly (1):
- NRPB1 (RNA polymerase II large subunit): involved in, IBA

Genes annotated directly: involved in, IEA (4):
AT1G66500, AT2G36480, AT5G43620, PCFS4

Identifier: GO:0006369
Synonyms: RNA 3'-end formation by RNA polymerase II; RNA polymerase II transcription termination; transcription termination from Pol II promoter; transcription termination from RNA polymerase II promoter
Parent terms: is a DNA-templated transcription termination; part of transcription by RNA polymerase II
Child terms with annotated genes: termination of RNA polymerase II transcription, poly(A)-coupled (4)
